Disease: colon cancer
Species: Danio rerio
Database: Alliance of Genome Resources disease annotations
Description: A colorectal cancer that is located in the colon.
Identifier: DOID:219
Synonyms: cancer of colon; cancer of the colon; Colon Cancers; colonic cancer; colonic cancers; malignant tumor of colon
Parent terms: is a Colonic Neoplasms; is a colorectal cancer
Child terms with annotated genes: descending colon cancer (1); colon carcinoma (115); ascending colon cancer (1)
Evidence codes: IEA electronic annotation

Associated genes (165):
- si:ch211-125e6.5: marker via orthology, IEA based on Reg1a (Rno)
- mir196d: marker via orthology, IEA based on MIR196B (Hsa)
- calr: implicated via orthology, IEA based on CALR (Hsa) | marker via orthology, IEA based on CALR (Hsa)
- ccnd2a: marker via orthology, IEA based on Ccnd2 (Rno)
- tnfrsfa: marker via orthology, IEA based on Tnfrsf10b (Rno)
- casp3b: marker via orthology, IEA based on CASP3 (Hsa) | implicated via orthology, IEA based on CASP3 (Hsa)
- badb: implicated via orthology, IEA based on Bad (Rno)
- si:ch211-125e6.14: marker via orthology, IEA based on Reg1a (Rno)
- smad4b: marker via orthology, IEA based on SMAD4 (Hsa); IEA based on Smad4 (Rno)
- zgc:153704: marker via orthology, IEA based on Lcn2 (Rno)
- msh2: marker via orthology, IEA based on MSH2 (Hsa) | implicated via orthology, IEA based on MSH2 (Hsa)
- nelfcd (negative elongation factor complex member C/D): marker via orthology, IEA based on NELFCD (Hsa)
- gpx1b: marker via orthology, IEA based on GPX1 (Hsa)
- atg101: marker via orthology, IEA based on ATG101 (Hsa)
- lrp1ba: implicated via orthology, IEA based on LRP1B (Hsa)
- fgfr4: marker via orthology, IEA based on FGFR4 (Hsa)
- lrp1bb: implicated via orthology, IEA based on LRP1B (Hsa)
- casp3a: implicated via orthology, IEA based on CASP3 (Hsa) | marker via orthology, IEA based on CASP3 (Hsa)
- tgfbr2b: implicated via orthology, IEA based on TGFBR2 (Hsa)
- tdgf1: implicated via orthology, IEA based on CRIPTO (Hsa)
- nr5a2: marker via orthology, IEA based on NR5A2 (Hsa)
- ezh2: marker via orthology, IEA based on EZH2 (Hsa)
- srsf1b: marker via orthology, IEA based on SRSF1 (Hsa)
- ctns: implicated via orthology, IEA based on ERS1 (Sce)
- slco1d1: marker via orthology, IEA based on SLCO1B3 (Hsa)
- gpx4b: marker via orthology, IEA based on GPX4 (Hsa)
- csnk1e: marker via orthology, IEA based on CSNK1E (Hsa)
- ada: implicated via orthology, IEA based on ADA (Hsa) | marker via orthology, IEA based on ADA (Hsa)
- calr3a: implicated via orthology, IEA based on CALR (Hsa) | marker via orthology, IEA based on CALR (Hsa)
- bada: implicated via orthology, IEA based on Bad (Rno)
- plk4: marker via orthology, IEA based on PLK4 (Hsa)
- mtus1b: marker via orthology, IEA based on MTUS1 (Hsa)
- cyp24a1: implicated via orthology, IEA based on CYP24A1 (Hsa) | marker via orthology, IEA based on CYP24A1 (Hsa)
- nf1b: marker via orthology, IEA based on NF1 (Hsa)
- atr: implicated via orthology, IEA based on ATR (Hsa); IEA based on MEC1 (Sce)
- mhc1zca (major histocompatibility complex class I ZCA): marker via orthology, IEA based on AZGP1 (Hsa)
- ptena: marker via orthology, IEA based on PTEN (Hsa)
- ccl38.6: marker via orthology, IEA based on Ccl2 (Rno)
- arid1aa: implicated via orthology, IEA based on ARID1A (Hsa)
- apaf1: marker via orthology, IEA based on Apaf1 (Rno)
- si:dkey-241l7.2: marker via orthology, IEA based on Reg1a (Rno)
- mapk14b: implicated via orthology, IEA based on MAPK14 (Hsa)
- mhc1uba: marker via orthology, IEA based on AZGP1 (Hsa)
- mcl1a: marker via orthology, IEA based on MCL1 (Hsa)
- acvr2ab: implicated via orthology, IEA based on ACVR2A (Hsa)
- ikbkb (inhibitor of nuclear factor kappa B kinase subunit beta): marker via orthology, IEA based on Ikbkb (Rno)
- akt1: marker via orthology, IEA based on Akt1 (Rno); IEA based on AKT1 (Hsa) | implicated via orthology, IEA based on AKT1 (Hsa)
- tle5: marker via orthology, IEA based on TLE5 (Hsa)
- rps6kb1b: marker via orthology, IEA based on Rps6kb1 (Rno)
- col6a3: marker via orthology, IEA based on COL6A3 (Hsa)
- si:dkey-241l7.4: marker via orthology, IEA based on Reg1a (Rno)
- nf1a: marker via orthology, IEA based on NF1 (Hsa)
- ubr5: marker via orthology, IEA based on UBR5 (Hsa)
- esr2a: implicated via orthology, IEA based on Esr2 (Rno)
- lcn15 (lipocalin 15): marker via orthology, IEA based on Lcn2 (Rno)
- hs3st2: implicated via orthology, IEA based on HS3ST2 (Hsa)
- jak2b: marker via orthology, IEA based on Jak2 (Rno)
- wnt5a: marker via orthology, IEA based on Wnt5a (Rno)
- mre11a: implicated via orthology, IEA based on MRE11 (Hsa)
- crp3: marker via orthology, IEA based on Crp (Rno)
- axin1: marker via orthology, IEA based on Axin1 (Rno)
- mmp30: marker via orthology, IEA based on Mmp3 (Rno)
- gpx1a: marker via orthology, IEA based on GPX1 (Hsa)
- nr5a5: marker via orthology, IEA based on NR5A2 (Hsa)
- eslec: marker via orthology, IEA based on Reg1a (Rno)
- esr2b (estrogen receptor 2b): implicated via orthology, IEA based on Esr2 (Rno)
- si:ch211-125e6.13: marker via orthology, IEA based on Reg1a (Rno)
- ccl35.1: marker via orthology, IEA based on Ccl3 (Rno)
- mtus1a: marker via orthology, IEA based on MTUS1 (Hsa)
- mlh1: marker via orthology, IEA based on MLH1 (Hsa)
- mki67: marker via orthology, IEA based on Mki67 (Rno)
- gsk3ba: marker via orthology, IEA based on Gsk3b (Rno)
- riok1: implicated via orthology, IEA based on RIO1 (Sce)
- vegfab (vascular endothelial growth factor Ab): marker via orthology, IEA based on Vegfa (Rno)
- ptgdsb.2: marker via orthology, IEA based on Lcn2 (Rno)
- pik3r5: implicated via orthology, IEA based on PIK3R5 (Hsa)
- vegfaa: marker via orthology, IEA based on Vegfa (Rno)
- cbsb: implicated via orthology, IEA based on CYS4 (Sce)
- ccl35.2: marker via orthology, IEA based on Ccl2 (Rno), Ccl3 (Rno)
- ptgdsa: marker via orthology, IEA based on Lcn2 (Rno)
- acvr2aa: implicated via orthology, IEA based on ACVR2A (Hsa)
- srsf1a: marker via orthology, IEA based on SRSF1 (Hsa)
- arid1ab: implicated via orthology, IEA based on ARID1A (Hsa)
- plcg1: marker via orthology, IEA based on Plcg1 (Rno)
- rictorb: implicated via orthology, IEA based on RICTOR (Hsa) | marker via orthology, IEA based on RICTOR (Hsa)
- brd4: implicated via orthology, IEA based on BRD4 (Hsa)
- pparg: implicated via orthology, IEA based on PPARG (Hsa)
- hsp90aa1.2: marker via orthology, IEA based on HSP90AA1 (Hsa)
- mhc1zja: marker via orthology, IEA based on AZGP1 (Hsa)
- mapk14a (mitogen-activated protein kinase 14a): implicated via orthology, IEA based on MAPK14 (Hsa)
- slco1f1: marker via orthology, IEA based on SLCO1B3 (Hsa)
- ptpn13: implicated via orthology, IEA based on PTPN13 (Hsa)
- birc2: marker via orthology, IEA based on BIRC3 (Hsa)
- bcl2a: implicated via orthology, IEA based on Bcl2 (Rno)
- junba: marker via orthology, IEA based on JUNB (Hsa)
- dre-mir-21-1: marker via orthology, IEA based on MIR21 (Hsa)
- hsp90aa1.1 (heat shock protein 90 alpha family class A member 1, tandem duplicate 1): marker via orthology, IEA based on HSP90AA1 (Hsa)
- junbb (JunB proto-oncogene, AP-1 transcription factor subunit b): marker via orthology, IEA based on JUNB (Hsa)
- rictora (RPTOR independent companion of MTOR, complex 2 a): marker via orthology, IEA based on RICTOR (Hsa) | implicated via orthology, IEA based on RICTOR (Hsa)
- jak2a: marker via orthology, IEA based on Jak2 (Rno)
- mir126a: marker via orthology, IEA based on MIR126 (Hsa)
- slc7a5: implicated via orthology, IEA based on SLC7A5 (Hsa)
- nanog: implicated via orthology, IEA based on Nanog (Rno)
- si:dkey-241l7.6: marker via orthology, IEA based on Reg1a (Rno)
- smad2: marker via orthology, IEA based on Smad2 (Rno)
- tnfaip3: marker via orthology, IEA based on TNFAIP3 (Hsa)
- kdm5c: marker via orthology, IEA based on KDM5C (Hsa)
- il10: implicated via orthology, IEA based on IL10 (Hsa)
- htra1b: implicated via orthology, IEA based on HTRA1 (Hsa)
- mhc1zea: marker via orthology, IEA based on AZGP1 (Hsa)
- si:ch211-125e6.12: marker via orthology, IEA based on Reg1a (Rno)
- smad4a (SMAD family member 4a): marker via orthology, IEA based on SMAD4 (Hsa); IEA based on Smad4 (Rno)
- lgals3a: marker via orthology, IEA based on Lgals3 (Rno)
- apcs: marker via orthology, IEA based on Crp (Rno)
- ccng2: marker via orthology, IEA based on CCNG2 (Hsa)
- crp7: marker via orthology, IEA based on Crp (Rno)
- si:ch211-125e6.11: marker via orthology, IEA based on Reg1a (Rno)
- il7r: implicated via orthology, IEA based on IL7R (Hsa)
- akt3b: implicated via orthology, IEA based on AKT3 (Hsa)
- ptenb: marker via orthology, IEA based on PTEN (Hsa)
- mhc1uma: marker via orthology, IEA based on AZGP1 (Hsa)
- mhc1zda: marker via orthology, IEA based on AZGP1 (Hsa)
- tgfb1a: marker via orthology, IEA based on Tgfb1 (Rno)
- mhc1zba: marker via orthology, IEA based on AZGP1 (Hsa)
- rad52: implicated via orthology, IEA based on RAD52 (Hsa)
- crp4: marker via orthology, IEA based on Crp (Rno)
- src: implicated via orthology, IEA based on SRC (Hsa)
- muc2.1: marker via orthology, IEA based on Muc2 (Rno)
- stat3: marker via orthology, IEA based on Stat3 (Rno); IEA based on STAT3 (Hsa)
- csnk1db: marker via orthology, IEA based on CSNK1D (Hsa)
- mtor: marker via orthology, IEA based on Mtor (Rno)
- csnk1da: marker via orthology, IEA based on CSNK1D (Hsa)
- crp6: marker via orthology, IEA based on Crp (Rno)
- ncoa6: implicated via orthology, IEA based on NCOA6 (Hsa)
- rps6kb1a: marker via orthology, IEA based on Rps6kb1 (Rno)
- tgfb3 (transforming growth factor, beta 3): marker via orthology, IEA based on TGFB3 (Hsa)
- gpx4a: marker via orthology, IEA based on GPX4 (Hsa)
- dre-mir-21-2: marker via orthology, IEA based on MIR21 (Hsa)
- mir200b: marker via orthology, IEA based on MIR200B (Hsa)
- mir196a-2 (microRNA 196a-2): marker via orthology, IEA based on MIR196B (Hsa)
- htra1a: implicated via orthology, IEA based on HTRA1 (Hsa)
- ccl38.1: marker via orthology, IEA based on Ccl2 (Rno)
- ccnd2b: marker via orthology, IEA based on Ccnd2 (Rno)
- bik: implicated via orthology, IEA based on BIK (Hsa)
- chaf1a: implicated via orthology, IEA based on CHAF1A (Hsa) | marker via orthology, IEA based on CHAF1A (Hsa)
- tgfbr2a: implicated via orthology, IEA based on TGFBR2 (Hsa)
- chico: marker via orthology, IEA based on TLE5 (Hsa)
- chuk: marker via orthology, IEA based on CHUK (Hsa)
- lectin: marker via orthology, IEA based on Reg1a (Rno)
- mapk1: marker via orthology, IEA based on Mapk1 (Rno)
- mhc1zfa: marker via orthology, IEA based on AZGP1 (Hsa)
- si:dkey-241l7.5: marker via orthology, IEA based on Reg1a (Rno)
- mcl1b: marker via orthology, IEA based on MCL1 (Hsa)
- slco1f2: marker via orthology, IEA based on SLCO1B3 (Hsa)
- zgc:172053: marker via orthology, IEA based on Reg1a (Rno)
- casp7: implicated via orthology, IEA based on CASP7 (Hsa)
- lgals3b: marker via orthology, IEA based on Lgals3 (Rno)
- prkaa1: implicated via orthology, IEA based on PRKAA1 (Hsa)
- mycbp2: marker via orthology, IEA based on MYCBP2 (Hsa)
- actr1b: marker via orthology, IEA based on ACTR1A (Hsa)
- smo (smoothened, frizzled class receptor): marker via orthology, IEA based on SMO (Hsa)
- pik3r2: marker via orthology, IEA based on PIK3R2 (Hsa)
- slco1e1: marker via orthology, IEA based on SLCO1B3 (Hsa)
- cbsa: implicated via orthology, IEA based on CYS4 (Sce)
- akt3a: implicated via orthology, IEA based on AKT3 (Hsa)

Further genes annotated to more specific terms (99):
- axin2 (axin 2 (conductin, axil))
- baxa (BCL2 associated X, apoptosis regulator a)
- baxb (BCL2 associated X, apoptosis regulator b)
- bcl2b (BCL2 apoptosis regulator b)
- braf (B-Raf proto-oncogene, serine/threonine kinase)
- ca12 (carbonic anhydrase 12)
- chd4a (chromodomain helicase DNA binding protein 4a)
- chd4b (chromodomain helicase DNA binding protein 4b)
- crkl (CRK like proto-oncogene, adaptor protein)
- csf1ra (colony stimulating factor 1 receptor, a)
- csf1rb (colony stimulating factor 1 receptor, b)
- ctnnb1 (catenin beta 1)
- ctnnb2 (catenin, beta 2)
- cxcl8b.3 (C-X-C motif chemokine ligand 8b, tandem duplicate 3)
- daxx (death domain associated protein)
- eef2a.1 (eukaryotic translation elongation factor 2a, tandem duplicate 1)
- eef2a.2 (eukaryotic translation elongation factor 2a, tandem duplicate 2)
- eef2b (eukaryotic translation elongation factor 2b)
- eef2l2 (eukaryotic translation elongation factor 2, like 2)
- efnb2a (ephrin B2a)
- efnb2b (ephrin B2b)
- fech (ferrochelatase)
- fosl1a (FOS like 1, AP-1 transcription factor subunit a)
- fosl1b (FOS like 1, AP-1 transcription factor subunit b)
- fosl2 (FOS like 2, AP-1 transcription factor subunit)
- fosl2l (FOS like 2, AP-1 transcription factor subunit like)
- foxa1 (forkhead box A1)
- gata1a (GATA binding protein 1a)
- gata1b (GATA binding protein 1b)
- gstk1 (glutathione S-transferase kappa 1)
- gstk2 (glutathione S-transferase kappa 2)
- gstk4 (glutathione S-transferase kappa 4)
- gsto1 (glutathione S-transferase omega 1)
- gsto2 (glutathione S-transferase omega 2)
- gstp1.1 (glutathione S-transferase pi 1.1)
- gstp1.2 (glutathione S-transferase pi 1.2)
- gstt1a (glutathione S-transferase theta 1a)
- gstt1b (glutathione S-transferase theta 1b)
- hmgb1a (high mobility group box 1a)
- hmgb1b (high mobility group box 1b)
- hpgd (15-hydroxyprostaglandin dehydrogenase)
- igf2r (insulin like growth factor 2 receptor)
- kdm6a (lysine demethylase 6A)
- kdm6al (lysine (K)-specific demethylase 6A, like)
- kmt2d (lysine methyltransferase 2D)
- loxa (lysyl oxidase a)
- map2k7 (mitogen-activated protein kinase kinase 7)
- mapk3 (mitogen-activated protein kinase 3)
- mgmt (O-6-methylguanine-DNA methyltransferase)
- mhc2daa (major histocompatibility complex class II DAA gene)
- mhc2dga (major histocompatibility complex class II DGA gene)
- mmp2 (matrix metallopeptidase 2)
- mmp9 (matrix metallopeptidase 9)
- myd88 (MYD88 innate immune signal transduction adaptor)
- nos2a (nitric oxide synthase 2a, inducible)
- nos2b (nitric oxide synthase 2b, inducible)
- pcsk5a (proprotein convertase subtilisin/kexin type 5a)
- pcsk5b (proprotein convertase subtilisin/kexin type 5b)
- pfas (phosphoribosylformylglycinamidine synthase)
- pik3ca (phosphatidylinositol-4,5-bisphosphate 3-kinase, catalytic subunit alpha)
- pik3r3a (phosphoinositide-3-kinase, regulatory subunit 3a (gamma))
- pik3r3b (phosphoinositide-3-kinase, regulatory subunit 3b (gamma))
- pole (polymerase (DNA directed), epsilon)
- prf1.1 (perforin 1.1)
- prf1.2 (perforin 1.2)
- prf1.3 (perforin 1.3)
- prf1.5 (perforin 1.5)
- prf1.6 (perforin 1.6)
- prf1.7 (perforin 1.7)
- prf1.9 (perforin 1.9)
- rac1a (Rac family small GTPase 1a)
- rac1b (Rac family small GTPase 1b)
- rnaset2 (ribonuclease T2)
- runx1 (RUNX family transcription factor 1)
- si:busm1-194e12.8 (si:busm1-194e12.8)
- si:dkey-40m6.14 (si:dkey-40m6.14)
- slc67a1 (solute carrier family 67 member 1)
- smc2 (structural maintenance of chromosomes 2)
- srsf4 (serine and arginine rich splicing factor 4)
- srsf5a (serine and arginine rich splicing factor 5a)
- srsf5b (serine and arginine rich splicing factor 5b)
- srsf6a (serine and arginine rich splicing factor 6a)
- srsf6b (serine and arginine rich splicing factor 6b)
- stat1a (signal transducer and activator of transcription 1a)
- stat1b (signal transducer and activator of transcription 1b)
- stat5a (signal transducer and activator of transcription 5a)
- stat5b (signal transducer and activator of transcription 5b)
- stat6 (signal transducer and activator of transcription 6, interleukin-4 induced)
- tet2 (tet methylcytosine dioxygenase 2)
- tgfb1b (transforming growth factor, beta 1b)
- tgfb2 (transforming growth factor, beta 2)
- tlr3 (toll-like receptor 3)
- tnfrsf1a (tumor necrosis factor receptor superfamily, member 1a)
- tnfrsf1b (tumor necrosis factor receptor superfamily, member 1B)
- tyms (thymidylate synthetase)
- uba52 (ubiquitin A-52 residue ribosomal protein fusion product 1)
- vegfc (vascular endothelial growth factor c)
- zgc:123107 (zgc:123107)
- zgc:56585 (zgc:56585)
